Transcription factor: TFDP3 (transcription factor Dp family member 3)
Species: Homo sapiens
Database: ChEA3 tissue library, cervix
Content: genes co-expressed with the factor in samples of this tissue

Co-expressed genes (300):
XXYAC-YM21GA2.1, HNF4GP1, RP4-614C10.5, AC138647.1, HSPD1P14, RP11-550I15.1, PIP5K1P2, FRMD8P1, RP11-308N19.5, RP4-604G5.3, MRGPRX1, PPP1R8P1, DUX4L31, RP11-670N15.2, MSANTD2P1, BMP6P1, MLECP1, MTATP6P23, MTND1P35, REXO1L3P, RP1-73A14.2, RP11-163O19.11, RP11-403N16.5, RP5-945F2.1, AC106901.1,
CCNHP1, TAAR2, RP11-265D19.7, AF238380.8, CNN2P3, VN1R70P, CTC-320C6.1, ARAFP2, OR6C2, FMO8P, SAGE3P, XXYAC-YR12DB5.1, AC130464.1, POU5F1P2, RP11-362I1.2, CYP11B2, CTD-2011G17.1, ACTRT2, ACTRT1, OR1L1, ANHX, RP11-15D14.1, FLYWCH1P1, FATE1, CTB-14A14.1,
CTC-523E23.10, OR56B3P, FAM166AP1, EIF3KP2, SLC25A1P3, TMIGD1, RP11-509P12.1, NPVF, RP11-307N16.7, GAPDHP57, TPM3P2, CTB-179I1.2, CTD-2132H18.5, L34079.2, NAP1L1P2, RP11-64C12.7, MAGEB18, LAPTM4BP2, AC004069.1, WIZP1, RSL24D1P2, RP11-321E2.5, MTND2P17, HSPD1P8, RPL35AP21,
BCL2L12P1, RSU1P1, TAS2R41, RP11-6K23.1, CHCHD2P9, H2BP6, OR7G2, RP11-18M17.1, MROH4P, FAM166AP3, FAM90A7, POM121L2, RP11-768G7.1, CLIC4P3, GPC3, RP11-81H14.4, PDCD5P2, LDHBP3, ANKRD1, RP11-12D5.5, MED15P8, RP11-165D20.1, GAP43, CCDC70, RPS15P9,
RP11-160H12.3, CH17-13I23.1, OR2H5P, LRRC53, NKAIN1P1, ACTG1P22, RPSAP12, GPC4, TECTB, CCT7P2, CNGA4, RP11-438O11.1, LY6G6F, RP11-655G22.2, UGT2B27P, HMOX1, CYP26A1, ABCB10P3, PRAMEF7, HOXD1, AC079987.2, DRD5P2, IGHV2OR16-5, AC110754.3, TRIM49C,
MTRF1LP1, MAT1A, CBLN1, DASS-161H22.6, ELOCP18, ENTREP2, RP11-274J2.1, FAUP2, CLNS1AP1, RP11-436H11.1, POLD2P1, CES5AP1, CTD-2528L19.3, RP11-271K11.1, DUX4L19, HMGB3P18, NPPC, RP11-763B22.7, USP44, CIMAP1D, NDUFA3P6, SRXN1, OR8A1, RP11-277I20.3, KLK3,
RP11-369G6.2, CTB-14A14.2, RP11-701B6.1, MTND5P16, FTLP13, RP11-184C23.1, UBC, ZNF705D, RP11-420O16.2, ACTR3P3, LCE1B, GOLGA2P1, CLUHP5, LIN28B, RP11-26J3.4, IMMTP1, AVPR1B, TMEM88, KRT28, CTD-2515C13.1, RP5-961K14.1, RBMX2P1, RP11-114F3.2, MAGEA9B, AC092013.1,
AC104073.1, AC092642.1, BEND4, INSL5, TUBB8P11, KAAG1, TMX2-CTNND1, RP6-186E3.1, OTOL1, DNM1P31, FAM169A, KCNK13, RP11-1O7.1, RP11-24M17.3, RTP2, GNAQP1, XXBAC-BPG32J3.22, RNASEH1P1, XRCC6P5, HMGB1P4, SCGB3A2, XRCC6P3, CH507-236L23.2, CH507-338C24.2, RP5-1033K19.2,
CTB-127M13.1, CAMKV, PMPCAP1, CA8, RP11-435P24.2, RP11-15H7.2, PEBP1P3, DNAJB1, AC009477.7, ZNF280A, RP11-129H15.1, RP11-47A17.2, NKX2-5, PHLPP1, OR13A1, CTD-2516K3.3, ACOT7, RP11-310K10.1, RP11-510P12.1, PCDH20, CCDC92B, CNN2, DAQB-143M3.10, RP11-704M14.2, PAGE5,
AC006427.2, RPE65, SPRY1, RP11-529A4.5, NF1P10, TMEM179, GOLGA8F, RP11-261B23.1, SOX8, RP11-404K5.1, RP11-345E19.2, RP11-510I6.2, NALF2, LLFOS-48D6.2, GLDC, RPS3AP9, TP53TG3B, RP11-776A13.2, RP11-191H23.1, RP11-169D4.4, TBC1D3P1, GPR3, RAB39B, HHIP, PRRT4,
AC133551.1, LY6G6C, TCF15, OR51B2, RP11-65B23.5, NLRP4, TP53TG3F, CITED1, CCNL2P1, TMEM183AP1, ERBB4, SALL4P1, NR5A2, MKNK2P1, RP11-321E2.6, SOD1P3, ATXN3L, RPSAP55, NLRP13, CTD-2224J9.7, GBX2, DUX4L27, GS1-600G8.4, HDGFL1, GRID2,
AP002414.1, MAGEA10, CLUHP4, DDX43P3, AC010492.4, NF1P5, RP13-644M16.1, SSU72L3, RP11-193H5.7, RPL31P15, BTG4, CHRNA4, TUFMP1, CTD-2022H16.3, PTTG2, ABCC12, RNF148, ISYNA1, KRT8P21, SOX2, CUX2, COL26A1, RXFP2, SPO11, CTD-2269E23.2
